OMIM Gene-Disease Associations
Organism: Homo sapiens
Source: Harmonizome
Disease- or phenotype-causing gene mutations for heritable human diseases or phenotypes curated from biomedical publications

DUP2Q31.1 (chromosome 2q31.1 duplication syndrome)
DUPXQ27.3Q28 (chromosome xq27.3-q28 duplication syndrome)
DAG1 (muscular dystrophy-dystroglycanopathy (limb-girdle), type c, 9)
DHH (46xy partial gonadal dysgenesis, with minifascicular neuropathy)
DMPK (myotonic dystrophy 1)
DMD (becker muscular dystrophy; OMIM mapping confirmed by DO. [SN]. (Human Disease Ontology, DOID_9883))
IMPDH1 (leber congenital amaurosis 11)
ADAMTS18 (microcornea, myopic chorioretinal atrophy, and telecanthus)
DUP18PDEL18Q (chromosome 18 pericentric inversion)
PLA2G6 (infantile neuroaxonal dystrophy 1)
MYO1E (glomerulosclerosis, focal segmental, 6)
MEF2C (chromosome 5q14.3 deletion syndrome)
ADAMTS17 (weill-marchesani-like syndrome)
ADGRG1 (polymicrogyria, bilateral frontoparietal)
PRPH2 (macular dystrophy, vitelliform, 3)
DPAGT1 (myasthenic syndrome, congenital, with tubular aggregates 2)
DYSF (muscular dystrophy, limb-girdle, type 2b)
HNRNPDL (limb-girdle muscular dystrophy, type 1g)
ECT (centrotemporal epilepsy)
NR5A1 (spermatogenic failure 8)
VSX1 (corneal dystrophy, posterior polymorphous, 1)
FTH1 (?hemochromatosis, type 5)
CRPPA (muscular dystrophy-dystroglycanopathy (limb-girdle), type c, 7)
ODAPH (amelogenesis imperfecta type, iia4)
FGFR4 ({cancer progression/metastasis})
TFR2 (hemochromatosis, type 3; Type 3 hemochromatosis is a form of rare hereditary hemochromatosis (HH) (see this term), a group of diseases characterized by excessive tissue iron deposition of genetic origin. (Orphanet Rare Disease Ontology, Orphanet_225123))
BED (bornholm eye disease)
MDD2 (major depressive disorder 2)
PHOBS (phobia, specific)
PIGM (glycosylphosphatidylinositol deficiency)
